LYZ (Homo sapiens): relations recorded in curated interaction databases

LYZ interacts with A2M (HPRD) [PMID 2467766]; ACE2 (BioGRID) [PMID 35792074, 36057605]; ATF1 (BioGRID) [PMID 25192599]; AURKA (BioGRID) [PMID 23443559]; BTRC (BioGRID) [PMID 36199071]; CAPZB (BioGRID) [PMID 35271311]; CDC42 (BioGRID) [PMID 31478661]; CDK1 (IntAct/BioGRID) [PMID 29128334]; CDK2 (BioGRID) [PMID 21319273]; CEP57 (BioGRID) [PMID 23443559]; CFP (IntAct) [PMID 24355864]; CFTR (IntAct) [PMID 31324722]; CHD3 (BioGRID) [PMID 28977666]; CHD4 (BioGRID) [PMID 28977666]; CLCN2 (BioGRID) [PMID 33961781]; CLU (BioGRID) [PMID 17407782]; CNBP (IntAct) [PMID 17353931]; COMMD1 (BioGRID) [PMID 33961781]; COPS6 (IntAct/BioGRID) [PMID 21145461]; CRK (BioGRID) [PMID 19380743]; CRYAB (BioGRID) [PMID 26458046]; CUL4A (BioGRID) [PMID 32235678]; CUL4B (IntAct/BioGRID) [PMID 21145461]; CYLD (BioGRID) [PMID 27591049]; DDX24 (BioGRID) [PMID 35864588].
LYZ interacts with DDX31 (IntAct/BioGRID) [PMID 28514442, 33961781]; DDX39B (BioGRID) [PMID 32989256]; DDX3X (BioGRID) [PMID 34445801]; DPF3 (BioGRID) [PMID 35945219]; EBF2 (BioGRID) [PMID 33961781]; ELN (HPRD) [PMID 9745729]; ELOA2 (BioGRID) [PMID 33961781]; ENG (IntAct/BioGRID) [PMID 31540324]; ESR1 (IntAct) [PMID 21182203]; ESR2 (IntAct) [PMID 25604459]; FANCD2 (BioGRID) [PMID 31180492]; FHIP1A (IntAct) [PMID 34882091]; FKBP14 (BioGRID) [PMID 33961781]; FKBP2 (BioGRID) [PMID 33961781]; FNBP4 (BioGRID) [PMID 33961781]; FNDC5 (BioGRID) [PMID 33961781]; FOXN3 (BioGRID) [PMID 33961781]; FOXO1 (BioGRID) [PMID 36964488]; FRMD1 (IntAct/BioGRID) [PMID 28514442, 33961781]; FUS (BioGRID) [PMID 25192599]; GJB5 (BioGRID) [PMID 33961781]; GNG8 (BioGRID) [PMID 33961781]; GOLGA8A (BioGRID) [PMID 33961781]; GRK5 (BioGRID) [PMID 22952844]; GSK3B (IntAct/BioGRID) [PMID 30824926].
LYZ interacts with HBM (IntAct/BioGRID) [PMID 28514442]; HDLBP (BioGRID) [PMID 36244648]; HSF1 (BioGRID) [PMID 36339263]; HTN3 (BioGRID) [PMID 26544073]; IFI44L (IntAct/BioGRID) [PMID 30833792]; IKBKB (IntAct) [PMID 14743216]; ITLN2 (BioGRID) [PMID 33961781]; JUN (IntAct) [PMID 25609649]; KHK (IntAct/BioGRID) [PMID 17353931]; KLK10 (BioGRID) [PMID 33961781]; KPNA4 (IntAct) [PMID 22810585]; KRT17 (BioGRID) [PMID 29859926]; LCN1 (HPRD) [PMID 10558865]; LGALS8 (BioGRID) [PMID 34225486]; LOXL2 (BioGRID) [PMID 31409639]; LRRC8E (BioGRID) [PMID 33961781]; LRRK1 (IntAct/BioGRID) [PMID 17353931]; LRRK2 (IntAct) [PMID 31046837]; LTF (BioGRID/HPRD) [PMID 9359845]; MAP4K5 (BioGRID) [PMID 32640226]; MCM2 (BioGRID) [PMID 25963833]; METTL3 (IntAct/BioGRID) [PMID 29507755]; MYC (BioGRID) [PMID 29467282]; MYCN (BioGRID) [PMID 35013218]; NEDD1 (BioGRID) [PMID 23443559].
LYZ interacts with NFKBIB (IntAct) [PMID 14743216]; NINL (BioGRID) [PMID 26485645]; NME2 (IntAct/BioGRID) [PMID 17353931]; NOS2 (IntAct) [PMID 25417112]; NTRK1 (BioGRID) [PMID 25921289]; OR13C3 (BioGRID) [PMID 33961781]; PARP11 (IntAct/BioGRID) [PMID 19615732]; PIP (BioGRID) [PMID 24981860]; PML (BioGRID) [PMID 34795231]; PRKD2 (BioGRID) [PMID 30652415]; PRKX (BioGRID) [PMID 33961781]; PRNP (IntAct) [PMID 28671123]; RAF1 (BioGRID) [PMID 36244648]; RIBC1 (BioGRID) [PMID 33961781]; RNF4 (BioGRID) [PMID 29180619]; RNF8 (BioGRID) [PMID 35831895]; RNLS (IntAct) [PMID 30456273]; RPL11 (BioGRID) [PMID 35073964]; RPS6KB2 (BioGRID) [PMID 25324306]; SMAD6 (BioGRID) [PMID 24850914]; SMC3 (BioGRID) [PMID 31010829]; SNX27 (IntAct/BioGRID) [PMID 28514442]; SPDL1 (BioGRID) [PMID 30258100]; SPOP (BioGRID) [PMID 32905556]; STAG2 (BioGRID) [PMID 31010829].
LYZ interacts with STAU1 (BioGRID) [PMID 23125841]; STK11 (BioGRID) [PMID 33961781]; TDRD3 (IntAct/BioGRID) [PMID 24981860]; TET2 (BioGRID) [PMID 29735542]; TIMM10 (BioGRID) [PMID 33961781]; TMEM131 (BioGRID) [PMID 33961781]; TMEM176B (BioGRID) [PMID 33961781]; TNIP2 (BioGRID) [PMID 27609421]; TP53 (BioGRID) [PMID 25144556, 32807901]; TRIM25 (BioGRID) [PMID 29117863]; TRIP6 (IntAct) [PMID 17353931]; TRPC4AP (BioGRID) [PMID 37689310]; TTC13 (BioGRID) [PMID 33961781]; TTC17 (BioGRID) [PMID 33961781]; TWF1 (BioGRID) [PMID 33961781]; USP1 (IntAct/BioGRID) [PMID 19615732]; USP11 (BioGRID) [PMID 33567341]; USP25 (IntAct/BioGRID) [PMID 19615732]; VHL (IntAct) [PMID 17353931]; WRAP73 (IntAct) [PMID 17353931]; WWOX (IntAct/BioGRID) [PMID 28514442]; ZG16B (IntAct) [PMID 22909819]; ZNF598 (BioGRID) [PMID 28685749]; ZRANB1 (BioGRID) [PMID 35944360].